GO term: intracellularly cAMP-activated cation channel activity
Species: Canis lupus familiaris
Database: Gene Ontology annotations
Description: Enables the transmembrane transfer of a cation by a channel that opens when intracellular cAMP has been bound by the channel complex or one of its constituent parts.
Identifier: GO:0005222
Synonyms: intracellular 3',5' cAMP activated cation channel activity; intracellular 3',5'-cAMP activated cation channel activity; intracellular adenosine 3',5'-cyclophosphate activated cation channel activity; intracellular cAMP activated cation channel activity; intracellular cAMP-activated cation channel activity; intracellular cyclic AMP activated cation channel activity
Parent terms: is a intracellularly cyclic nucleotide-activated monoatomic cation channel activity
Aspect: molecular function
Evidence codes: IBA biological aspect of ancestor; IEA electronic annotation; ISS sequence or structural similarity

Genes annotated directly (1):
- CNGA1 (cyclic nucleotide gated channel subunit alpha 1): enables, IEA; ISS; IBA

Genes annotated directly: enables, IEA (4):
CNGA3, HCN1, HCN2, HCN4

Genes annotated directly: enables, IBA; IEA (4):
CNGA2, CNGA4, CNGB1, CNGB3
